Organism: Mus musculus
Source: Mouse Genome Informatics, Mammalian Phenotype annotations of single-gene genotypes

Genes whose perturbation gives this phenotype (6):
- Lrrc8a (leucine rich repeat containing 8A VRAC subunit A): Lrrc8a<tm1.1Geha>/Lrrc8a<tm1.1Geha> PMID:24752297
- Cacnb4 (calcium channel, voltage-dependent, beta 4 subunit): Cacnb4<lh>/Cacnb4<lh> PMID:5037658
- Prkdc (protein kinase, DNA activated, catalytic polypeptide): Prkdc<tm1Gcl>/Prkdc<tm1Gcl> PMID:9990036
- Bcl11b (B cell leukemia/lymphoma 11B): Bcl11b<tm1Jpk>/Bcl11b<tm1Jpk> PMID:12717433
- Socs1 (suppressor of cytokine signaling 1): Socs1<tm1Kish>/Socs1<tm1Kish> PMID:9861011
- Map3k14 (mitogen-activated protein kinase kinase kinase 14): Map3k14<aly>/Map3k14<aly> PMID:10319865

Phenotype: absent thymus corticomedullary boundary
complete absence or loss of the dense region demarcating the thymus medulla from the surrounding cortex that is characterized by numerous blood vessels (predominantly arterioles) with some perivascular connective tissue, mature and immature T lymphocytes, dendritic cells, variable numbers of perivascular B-lymphocytes and plasma cells; normally, this is the site of entry of bone marrow stem cells and exit of mature, functional T cells
Identifier: MP:0013741
Synonyms: absent thymic corticomedullary boundary; absent thymus CMZ; absent thymus cortico-medullary boundary; absent thymus cortico-medullary junction; absent thymus cortico-medullary zone; absent thymus corticomedullary junction
Parent terms: is a abnormal thymus corticomedullary boundary morphology
